Organism: Rattus norvegicus
Source: Gene Ontology annotations
Aspect: cellular component
Evidence codes: IBA biological aspect of ancestor; IEA electronic annotation; ISO sequence orthology; ISS sequence or structural similarity

Genes annotated directly (11):
- Nme8 (NME/NM23 family member 8): part of, ISO
- Dnah9: part of, IEA; ISO
- Dnai1: part of, IBA; IEA; ISO
- Dnah17: part of, IEA; ISO
- Dnai2: part of, IBA; IEA; ISO
- Dnaaf19: part of, IEA
- Dnah8: part of, IBA
- Dnah5: part of, IBA; ISO
- Odad1: part of, ISS; ISO
- Cfap70 (cilia and flagella associated protein 70): part of, ISO
- Dync1i2: part of, ISO

GO term: outer dynein arm
Outer arm structure present on the outer doublet microtubules of ciliary and flagellar axonemes. Outer dynein arms contain 2-3 heavy chains, two or more intermediate chains and a cluster of 4-8 light chains. Inner and outer dynein arms have different functions in the generation of microtubule-based motility.
Identifier: GO:0036157
Synonyms: outer dynein arm complex
Parent terms: is a axonemal dynein complex
